microRNA set: SLC10A7
Species: Homo sapiens
Database: miEAA, miRTarBase mature

microRNAs (66):
hsa-miR-6816-5p, hsa-miR-212-3p, hsa-let-7e-5p, hsa-miR-98-5p, hsa-miR-3180-3p, hsa-miR-1275, hsa-miR-577, hsa-miR-6751-5p, hsa-miR-3927-3p, hsa-miR-181a-5p, hsa-miR-1306-5p, hsa-miR-5089-3p, hsa-let-7f-5p, hsa-miR-4488, hsa-miR-4259, hsa-miR-495-5p, hsa-miR-132-3p, hsa-miR-181b-5p, hsa-miR-92b-3p, hsa-miR-4500, hsa-miR-4458, hsa-miR-6787-5p, hsa-miR-221-3p, hsa-miR-218-5p, hsa-miR-181d-5p,
hsa-miR-6856-3p, hsa-miR-196a-5p, hsa-miR-3180, hsa-miR-4697-5p, hsa-miR-92a-3p, hsa-let-7d-5p, hsa-let-7a-5p, hsa-miR-548v, hsa-miR-6507-3p, hsa-miR-222-3p, hsa-miR-3935, hsa-miR-6831-5p, hsa-let-7g-5p, hsa-miR-484, hsa-miR-4282, hsa-miR-335-5p, hsa-miR-192-3p, hsa-miR-4665-5p, hsa-miR-5189-3p, hsa-miR-4706, hsa-miR-3121-5p, hsa-miR-3177-5p, hsa-miR-663a, hsa-miR-106b-5p, hsa-miR-181c-5p,
hsa-miR-1908-5p, hsa-miR-6803-5p, hsa-let-7b-5p, hsa-miR-1237-5p, hsa-miR-4799-5p, hsa-miR-187-5p, hsa-miR-4302, hsa-miR-3196, hsa-miR-4749-5p, hsa-miR-382-5p, hsa-miR-6846-5p, hsa-miR-6848-5p, hsa-miR-32-5p, hsa-miR-7109-5p, hsa-let-7i-5p, hsa-let-7c-5p
